Set: PMC10363146-41598 2023 38681 MOESM1 ESM.pdf-492-SNAI3 SNAI3
Species: Homo sapiens
Database: Enrichr library Rummagene transcription factors
Study: PMC10363146
Set type: gene sets mined from supplementary tables of open-access papers
Resource: https://rummagene.com/

Genes (22):
- AHNAK2 (AHNAK nucleoprotein 2)
- ARHGAP23 (Rho GTPase activating protein 23)
- BBOF1 (basal body orientation factor 1)
- BIRC7 (baculoviral IAP repeat containing 7)
- CLDN14 (claudin 14)
- EDNRA (endothelin receptor type A)
- FAM219A (family with sequence similarity 219 member A)
- FRMD8 (FERM domain containing 8)
- FRMD8P1 (FERM domain containing 8 pseudogene 1)
- GADD45A (growth arrest and DNA damage inducible alpha)
- GAS2L3 (growth arrest specific 2 like 3)
- GDI2 (GDP dissociation inhibitor 2)
- H6PD (hexose-6-phosphate dehydrogenase/glucose 1-dehydrogenase)
- IL12RB2 (interleukin 12 receptor subunit beta 2)
- KCNIP2 (potassium voltage-gated channel interacting protein 2)
- KPNA3 (karyopherin subunit alpha 3)
- MARCKS (myristoylated alanine rich protein kinase C substrate)
- PTRH2 (peptidyl-tRNA hydrolase 2)
- RNASE1 (ribonuclease A family member 1, pancreatic)
- SCN5A (sodium voltage-gated channel alpha subunit 5)
- THG1L (tRNA-histidine guanylyltransferase 1 like)
- TMEM151A (transmembrane protein 151A)
